# mitochondrial respiratory chain complex I assembly

Organism: Sus scrofa
Source: Gene Ontology annotations
Aspect: biological process
Evidence codes: IBA biological aspect of ancestor; IEA electronic annotation; ISS sequence or structural similarity

The aggregation, arrangement and bonding together of a set of components to form mitochondrial respiratory chain complex I.

Genes annotated directly (8):
- ND1 (NADH dehydrogenase subunit 1): involved in, IEA; ISS
- ND4 (NADH dehydrogenase subunit 4): involved in, ISS; IEA
- ND5 (NADH dehydrogenase subunit 5): involved in, ISS; IEA
- ND6 (NADH dehydrogenase subunit 6): involved in, ISS; IEA
- NDUFAF3 (NADH:ubiquinone oxidoreductase complex assembly factor 3): involved in, IEA; IBA
- NDUFAF4 (NADH:ubiquinone oxidoreductase complex assembly factor 4): involved in, IEA; IBA
- NDUFAF6 (NADH:ubiquinone oxidoreductase complex assembly factor 6): involved in, IBA
- NDUFAF8 (NADH:ubiquinone oxidoreductase complex assembly factor 8): involved in, IEA; IBA

Genes annotated directly: involved in, IEA (14):
- A0A8W4FAC6
- ACAD9 (acyl-CoA dehydrogenase family member 9)
- BCS1L (BCS1 homolog, ubiquinol-cytochrome c reductase complex chaperone)
- DMAC2 (distal membrane arm assembly component 2)
- LYRM2 (LYR motif containing 2)
- ND2 (NADH dehydrogenase subunit 2)
- NDUFA6 (NADH:ubiquinone oxidoreductase subunit A6)
- NDUFS3 (NADH:ubiquinone oxidoreductase core subunit S3)
- NUBPL (NUBP iron-sulfur cluster assembly factor, mitochondrial)
- OXA1L (OXA1L mitochondrial inner membrane protein)
- TIMM21 (translocase of inner mitochondrial membrane 21)
- TIMMDC1 (translocase of inner mitochondrial membrane domain containing 1)
- TMEM186 (transmembrane protein 186)
- TMEM70 (transmembrane protein 70)

Genes annotated directly: involved in, IBA; IEA (10):
DMAC1, FOXRED1, NDUFAF1, NDUFAF2, NDUFAF5, NDUFAF7, NDUFS4, NDUFS5, TMEM126A, TMEM126B

Identifier: GO:0032981
Synonyms: mitochondrial complex I assembly; mitochondrial NADH dehydrogenase complex (ubiquinone) assembly
Parent terms: is a NADH dehydrogenase complex assembly; is a mitochondrial respiratory chain complex assembly
